miR-411-5p.2 (seed UAGUAGA)
Homo sapiens, TargetScanHuman 8.0

Members: hsa-miR-411-5p.2 GUAGUAGACCGUAUAGCGUACG

Method: default predictions from seed matches in 3' UTRs; a lower score predicts stronger repression

Cumulative weighted context++ score -0.4 or lower (5):
AC005003.1 HSD17B4 LRRC57 PFN1 RAB9A

Score from -0.4 to -0.2 (17):
HMGN3, LRRC59, MATN3, RAPGEF6, VAMP7, NIBAN2, FBXL3, RNF149, PPTC7, EVI2A, EIF3J, NKAIN2, CPEB4, NFATC2IP, LPGAT1, RHOB, ELFN1

Score weaker than -0.2, or not scored (128):
- DCHS2 (dachsous cadherin-related 2)
- UBE2W (ubiquitin conjugating enzyme E2 W)
- EBF1 (EBF transcription factor 1)
- ZNF664 (zinc finger protein 664)
- VPS35 (VPS35 retromer complex component)
- TLCD2 (TLC domain containing 2)
- ITPK1 (inositol-tetrakisphosphate 1-kinase)
- CDH6 (cadherin 6)
- TECPR2 (tectonin beta-propeller repeat containing 2)
- SSUH2 (ssu-2 homolog)
- EGFR (epidermal growth factor receptor)
- MTHFD1 (methylenetetrahydrofolate dehydrogenase, cyclohydrolase and formyltetrahydrofolate synthetase 1)
- SPRY4 (sprouty RTK signaling antagonist 4)
- ERBB4 (erb-b2 receptor tyrosine kinase 4)
- ZDHHC14 (zDHHC palmitoyltransferase 14)
- UBE2D1 (ubiquitin conjugating enzyme E2 D1)
- RIC1 (RIC1 partner of RAB6A GEF complex)
- ETFBKMT (electron transfer flavoprotein subunit beta lysine methyltransferase)
- ARRDC3 (arrestin domain containing 3)
- PREX1 (phosphatidylinositol-3,4,5-trisphosphate dependent Rac exchange factor 1)
- ZBTB16 (zinc finger and BTB domain containing 16)
- DCBLD2 (discoidin, CUB and LCCL domain containing 2)
- MAML3 (mastermind like transcriptional coactivator 3)
- RC3H1 (ring finger and CCCH-type domains 1)
- SHROOM4 (shroom family member 4)
- CTC-432M15.3
- CLIP2 (CAP-Gly domain containing linker protein 2)
- GATAD2B (GATA zinc finger domain containing 2B)
- IQGAP2 (IQ motif containing GTPase activating protein 2)
- CDH2 (cadherin 2)
- MPHOSPH8 (M-phase phosphoprotein 8)
- LRP12 (LDL receptor related protein 12)
- SURF4 (surfeit 4)
- DGKH (diacylglycerol kinase eta)
- MBNL2 (muscleblind like splicing regulator 2)
- UBE2R2 (ubiquitin conjugating enzyme E2 R2)
- CHURC1-FNTB (CHURC1-FNTB readthrough)
- SCD5 (stearoyl-CoA desaturase 5)
- SVEP1 (sushi, von Willebrand factor type A, EGF and pentraxin domain containing 1)
- AKAP5 (A-kinase anchoring protein 5)
- CTNND1 (catenin delta 1)
- ITGB8 (integrin subunit beta 8)
- FNTB (farnesyltransferase, CAAX box, subunit beta)
- HOXD12 (homeobox D12)
- MAP3K1 (mitogen-activated protein kinase kinase kinase 1)
- PLA2G15 (phospholipase A2 group XV)
- NUDT4 (nudix hydrolase 4)
- ABRAXAS2 (abraxas 2, BRISC complex subunit)
- SRGAP3 (SLIT-ROBO Rho GTPase activating protein 3)
- KMT2D (lysine methyltransferase 2D)
- PRPF40A (pre-mRNA processing factor 40A)
- TPPP (tubulin polymerization promoting protein)
- DAAM2 (dishevelled associated activator of morphogenesis 2)
- RAB21 (RAB21, member RAS oncogene family)
- FLT3 (fms related receptor tyrosine kinase 3)
- WNT7A (Wnt family member 7A)
- FAM204A (family with sequence similarity 204 member A)
- HLF (HLF transcription factor, PAR bZIP family member)
- YAF2 (YY1 associated factor 2)
- ADNP (activity dependent neuroprotector homeobox)
- RP11-210M15.2
- ARHGAP5 (Rho GTPase activating protein 5)
- CCDC144A (coiled-coil domain containing 144A)
- GPR173 (G protein-coupled receptor 173)
- SNAP29 (synaptosome associated protein 29)
- RUNX1T1 (RUNX1 partner transcriptional co-repressor 1)
- SEMA3A (semaphorin 3A)
- ZDHHC3 (zDHHC palmitoyltransferase 3)
- MFRP (membrane frizzled-related protein)
- MOSMO (modulator of smoothened)
- GK (glycerol kinase)
- USP6 (ubiquitin specific peptidase 6)
- SMAD4 (SMAD family member 4)
- RP2 (RP2 activator of ARL3 GTPase)
- ZFX (zinc finger protein X-linked)
- GALNT13 (polypeptide N-acetylgalactosaminyltransferase 13)
- FNIP1 (folliculin interacting protein 1)
- SEC22C (SEC22 homolog C, vesicle trafficking protein)
- CELF1 (CUGBP Elav-like family member 1)
- CPD (carboxypeptidase D)
- ZBTB34 (zinc finger and BTB domain containing 34)
- CYB5R2 (cytochrome b5 reductase 2)
- DVL3 (dishevelled segment polarity protein 3)
- PA2G4 (proliferation-associated 2G4)
- MSL2 (MSL complex subunit 2)
- SHANK2 (SH3 and multiple ankyrin repeat domains 2)
- ADAMTS3 (ADAM metallopeptidase with thrombospondin type 1 motif 3)
- SIRT7 (sirtuin 7)
- TGFBR2 (transforming growth factor beta receptor 2)
- USP25 (ubiquitin specific peptidase 25)
- CLCN5 (Cl-/H+ antiporter 5)
- TAOK1 (TAO kinase 1)
- USP32 (ubiquitin specific peptidase 32)
- FAM53C (family with sequence similarity 53 member C)
- PPP1R9A (protein phosphatase 1 regulatory subunit 9A)
- FUT4 (fucosyltransferase 4)
- IDH2 (isocitrate dehydrogenase (NADP(+)) 2)
- CLEC11A (C-type lectin domain containing 11A)
- CALML4 (calmodulin like 4)
- OSBP (oxysterol binding protein)
- PXDC1 (PX domain containing 1)
- MTA3 (metastasis associated 1 family member 3)
- UBA6 (ubiquitin like modifier activating enzyme 6)
- VGLL3 (vestigial like family member 3)
- SP1 (Sp1 transcription factor)
- HIPK2 (homeodomain interacting protein kinase 2)
- RP11-315D16.2
- CACHD1 (cache domain containing 1)
- ADAMTS20 (ADAM metallopeptidase with thrombospondin type 1 motif 20)
- KPNA2 (karyopherin subunit alpha 2)
- LAMTOR1 (late endosomal/lysosomal adaptor, MAPK and MTOR activator 1)
- CDC37L1 (cell division cycle 37 like 1, HSP90 cochaperone)
- HERPUD2 (HERPUD family member 2)
- CAMKK2 (calcium/calmodulin dependent protein kinase kinase 2)
- SLC6A4 (solute carrier family 6 member 4)
- LIFR (LIF receptor subunit alpha)
- TNIK (TRAF2 and NCK interacting kinase)
- ZNRF3 (zinc and ring finger 3)
- TNRC6B (trinucleotide repeat containing adaptor 6B)
- LDLRAD4 (low density lipoprotein receptor class A domain containing 4)
- RP11-73M18.2
- PFKM (phosphofructokinase, muscle)
- MSH6 (mutS homolog 6)
- DCLK1 (doublecortin like kinase 1)
- RANBP2 (RAN binding protein 2)
- SP2 (Sp2 transcription factor)
- CSRNP3 (cysteine and serine rich nuclear protein 3)
- RAB3C (RAB3C, member RAS oncogene family)
